Organism: Homo sapiens
Source: miEAA, NPInter precursor

microRNAs (1):
hsa-mir-30c-1

microRNA set: STARD5
